# T.T

Organism: Homo sapiens
Source: Enrichr library DepMap CRISPR GeneDependency CellLines 2023
Set type: genes whose CRISPR knockout reduces the fitness of a cancer cell line
Resource: https://depmap.org/

Genes (518):
MRPL16, MRPL40, SSR2, SLC33A1, UBA6, WDR83OS, COX6B1, IMMT, KRAS, PACS1, STARD7, VOPP1, CDC42SE1, COASY, ZNF687, MRPL47, PET117, TACC3, NIPBL, SUCLA2, FAM120A, HCCS, ZNF468, FIMP1, RARS2,
H3C11, SDHB, RILP, NACA2, DROSHA, APIP, ANP32E, ODF1, EPC1, HNF1B, NDUFA2, EIF3L, YJEFN3, IMPDH2, NDUFA13, LARS2, RBM10, H1-2, ATP5MG, NSUN4, CTNNA1, VPS4A, AARS2, ALG8, SOS1,
DDX50, RRAGA, SCNM1, DPM3, ODR4, TOMM70, ZNF808, STT3A, RRN3, KMT5B, COP1, ATP5ME, NOSIP, AURKAIP1, CWC25, PDSS1, EARS2, DDA1, CTSK, RSBN1, MRPS6, CDC42EP2, ATP6V0E1, DRAP1, PEX1,
PTBP1, CCNYL1, NDUFA9, TXNRD1, DDN, HEATR6, LENG8, MED10, CCDC112, TRMT10A, SCYL1, MYL12B, TUBD1, MRPL24, CYP3A43, CHD1L, SMG8, CXADR, FADD, RPL6, BMPR2, TNPO1, TIMM50, ASCC3, DIDO1,
FGFR1OP2, HSD17B10, RFX5, NRBF2, MRPL17, RNF181, AGR3, FBXO42, CEP97, HIPK1, DET1, UFL1, DNM3, DERL2, MRPL14, AHCYL1, PTP4A1, SSBP1, CARM1, RPS2, FBXW7, PSMF1, GLMN, NUDT8, RTTN,
MRPL18, UQCRB, RPL13A, OXSR1, ATP5PF, LCE3A, KRTCAP2, SLC4A5, RPL21, FARS2, MRPL46, DPM2, TIMMDC1, HARS2, SCG5, UBE2S, VDAC2, NDUFA6, NME6, MRPS26, KATNB1, EAF1, B3GNT2, COQ5, YTHDF2,
HNRNPA1L2, KLHL42, RASGRP2, MRPS18C, ATXN10, NDUFS2, UCHL5, HNRNPA1, METTL17, TUBE1, EGFR, ZNF236, FCGR1A, MRPS31, MRPL12, RCC1L, NPHP3, ZFC3H1, VTCN1, GATB, BZW1, SLC43A3, COA5, MRPL20, SLC4A7,
MRPS18B, NDUFA8, MAPRE1, TAPT1, ALG5, MCTS1, TMEM50B, ATP5PO, RFC1, TMEM165, TRUB2, RNASEH2C, IER3IP1, RPS10, SNRPA, ZNF273, SLC35A1, BIRC6, KCTD18, WDR36, TEFM, BRD7, TIMM17A, RPRD2, ATP5MC1,
STX4, PCNX3, ATG2A, COA7, QRSL1, BRCA2, HAPSTR1, MIX23, PDZK1, SAMD4B, RAB6A, GPRIN3, NDUFS1, YME1L1, RPRD1B, CD2, TEKT4, TMX2, MRPL23, MRPL9, SLC27A3, SMARCA4, PIGH, RPL23A, DNAI7,
VPS53, VPS45, DHRS4, OLFML3, MRPL48, RFK, LSM14A, B4GALT3, DHX30, YWHAZ, ATAD2, RCOR1, GET1, UBAP2L, POLR2M, PDCD5, RNF123, ISCA1, BCS1L, NDUFAF4, DPPA3, CORO6, PYGM, ADAMTSL4, PIGL,
NDUFB4, HEMK2, RBM33, ANTXRL, SMS, TPCN2, FASN, HJV, CNPY2, RHOA, NCK1, PIK3R4, PHTF1, MKLN1, COX15, GPATCH1, EEF1A1, PIM1, ERBB3, TSPAN2, DNAJB11, UBE2Z, MRPL44, COX10, ICE2,
COA3, COXFA4, FAR2, NDUFB11, MPHOSPH8, TEDC1, RAB7A, ARHGAP11A, CAND1, NCKAP1, CD2BP2, COQ2, PEF1, SINHCAF, MTIF2, RORC, MINPP1, MRPS33, GLRX5, PC, UBA5, PDE12, MRGPRD, SLC30A9, INHBE,
POGZ, NDUFB8, IRS2, LCE1F, PSENEN, SREK1, C1QBP, CLPB, SCO2, SLC2A1, LELP1, NDUFAF7, RPSA, TSFM, PNISR, CXCL1, MDH2, MRPL3, CDH1, SEPSECS, UMPS, KLF5, WDR70, RTN4IP1, NDUFA5,
CD177, MRPS30, LCE2C, NARS2, UFC1, PDCL3, PYURF, MYBL2, CTTN, APH1A, NHLH2, HYDIN, SPNS1, AASDHPPT, NFE2L2, TUBG2, THBS3, UQCC1, ANKMY2, MRPS27, AIFM1, CD36, NFATC2IP, ENSA, KEAP1,
INTS4, UFM1, JKAMP, EIF1AY, SMG1, BMPR1A, HEATR3, TDRKH, SIKE1, CIART, NDUFV1, NFU1, RPL15, C18ORF21, CEACAM6, BCL2L15, PIK3CB, DPY30, MRPL28, DPM1, LYRM2, NAA35, RBSN, EP300, GADD45GIP1,
RGP1, RPL36A, ADGRF5, KLF10, TUFM, CRYGD, COX11, RAB11A, MBTPS2, KLF17, CEP290, APC, CCDC51, PTPN22, RSRC2, BMAL2, REST, SLC39A10, MICOS10, NGF, SYNCRIP, CIAO2A, CNOT9, DSTN, YIPF5,
FNDC7, UNC50, OTUD5, STXBP3, MRPS35, UGP2, MEAF6, ABHD17A, USP24, EDF1, TKT, ADAMTS3, RAB10, TRAF2, ACACA, GATAD1, ATP13A1, SLC25A26, RNF212B, GMNN, ARID2, MYB, NPM1, NUP35, ISYNA1,
PRUNE1, C1D, SREBF1, IGF1R, UBR5, ZNF593, PDZD4, IL36B, TIMM8A, NCOR1, THRAP3, MAST2, C2orf76, NFKBIE, BARD1, MRPL58, UQCC2, LHX4, CYFIP1, HSPA13, EXOC8, FAM91A1, ZNF730, SYCP1, COX16,
PRPF39, KRT8, SPRR1B, NDUFA10, NEMP2, TRIM33, CEPT1, PSG6, VPS54, LTF, TP63, PTK2, RPL7L1, MRGPRX3, EHMT2, SUMO2, MRPL1, ZNF708, TRIM46, UGCG, HAX1, MRPL15, EXTL3, CAB39, NDUFB1,
UQCRQ, NRDC, SHC1, ART3, CEACAM7, ZNF486, STAG2, ZNF143, S100A10, CD276, REXO2, VPS52, DLST, HIGD2A, CSDE1, VPS16, LIAS, CHMP1A, NRAS, TSHB, GRK2, MRPS2, CTNND1, GEN1, SOX2,
AZGP1, TMEM167A, CDC25B, RPL35A, CCNC, HIKESHI, CSTA, SNRPD3, ZFP41, SETDB1, CTDNEP1, CYC1, PIK3CA, CCNT2, ARPC2, WAC, TSGA10, NDUFAF3
